ALKBH3 (alkB homolog 3, alpha-ketoglutarate dependent dioxygenase)
Homo sapiens, TFLink, small- and large-scale evidence

Targets (389):
AAR2 ABHD10 ACOT13 ADAP2 ADPRHL1 AGK AGO3 AHSA1 ALG10 ALG3 ANKRD40 AP3S2 AQR ARHGAP1 ATP5PF ATP6V1G2 ATP6V1G2-DDX39B AURKAIP1 BANF1 BBS1 BMS1 BORCS8 BRF2 C17orf75 C18orf21
C2CD2L C3orf38 C6orf89 C8orf33 C8orf76 CALM1 CALM2 CALM3 CCAR2 CCNC CCND1 CCNT2 CCT2 CDC123 CDC16 CDK5RAP1 CDKL3 CGGBP1 CHCHD2 CNBD2 COA6 COPA COPS2 COPS4 COPS7B
COX16 CPED1 CRYZL1 CSRNP3 CSTF2T CSTPP1 CTR9 CWC27 DCAF10 DCAF4 DCP1A DDX1 DHX33 DKK1 DMAP1 DNAJC2 DNAJC24 DNAJC25 DNAJC25-GNG10 DPAGT1 DPM3 DPY19L4 DRG2 DSTYK DTWD1
EBAG9 ECE2 ECHDC1 EDC4 EEF1AKMT4 EEF1AKMT4-ECE2 EEFSEC EFCAB7 EIF1AD EIF3F EIF4E2 EIF5B EME2 EMG1 EML2 ENPP3 ETV4 EXD2 EXOSC3 FAM168A FAM227B FAM228B FBXL7 FBXW8 FEM1B
FRA10AC1 FUS G3BP1 GABPA GALK2 GCC2 GFM2 GIN1 GLI3 GOLGA3 GOSR2 GPBP1L1 GRB2 GSTCD GTF2H4 GTF3C5 GUCD1 H2AC20 H2BC21 HELQ HIF1A HMGB1 HNRNPH3 HSPBP1 IFTAP
IGHMBP2 INO80B INO80B-WBP1 INTS12 INTS5 INTS6 IPO4 IPPK ITGB3BP ITSN1 JAK1 JMJD4 JRK KCTD10 KDM4A KLHL20 KNSTRN KRTAP1-4 KXD1 LAS1L LRIG2 LRRC27 LRRC49 LTN1 LZIC
MAP2K7 MCEE MCM3AP MED18 MED23 MEF2B METTL15 MITD1 MLEC MMAA MNAT1 MPHOSPH10 MPPE1 MRM1 MROH8 MRPL13 MRPL16 MRPL21 MRPL3 MRPL30 MRPL39 MRPL44 MRPL58 MRPS18C MRPS31
MRPS34 MTBP MTHFD2L MTIF2 MTMR4 MTMR9 MTRF1 MVB12A NAA20 NCBP2 NCBP2AS2 NCSTN NDUFA12 NDUFC2 NDUFC2-KCTD14 NDUFS7 NEK4 NFKBIL1 NKAP NKAPD1 NME1 NME2 NMNAT1 NOP16 NQO2
NR1H2 NRP1 NSA2 NSL1 NUDT5 NUF2 OSGEPL1 P4HA1 PAAT PCLAF PCYT1A PDCD10 PDCD2 PDCD6 PDCD6IP PDE6D PER1 PFKM PHB2 PHKA2 PIH1D2 PLEKHA3 PLEKHM3 PNPO POLR2G
POLR3D PPIP5K2 PPM1D PRDX1 PRKAB1 PRKCI PSCA PSMA6 PSMC2 PSMD6 PSTK PTPN21 RAB18 RANBP2 RAP2C RBBP5 RBM25 RBM28 REXO4 RFXANK RGS5 RNF121 RNF6 RPL10 RPL29
RPS18 RPS24 RPS27 RPS7 RRP15 RTEL1 RTEL1-TNFRSF6B RTTN RUVBL1 SAR1B SCAND1 SEC11A SEC13 SEC22B SELENOH SENP1 SEPTIN8 SERPINI1 SF3A3 SF3B6 SLC27A5 SLC33A1 SLC35A3 SLC39A3 SLC3A2
SLC44A1 SLC4A1AP SLX9 SMG7 SMG8 SNAP47 SNRPB SNRPD3 SREK1IP1 SRP19 SRSF5 SSBP1 STARD3 STMN3 STOML2 STX16 STX16-NPEPL1 STX18 SUPT7L TACC3 TACO1 TARS2 TATDN3 TBC1D19 TDG
TDP2 TEDC1 TEFM THAP10 THEM4 TIAL1 TIGD1 TIMM29 TM2D1 TMA16 TMBIM6 TMEM101 TMEM128 TMEM129 TMEM209 TMEM242 TMEM41A TMEM69 TNPO3 TOMM6 TOP3B TOR1AIP1 TRIP4 TTC14 TTC4
TUBGCP3 TUT1 TVP23B TXN2 TXNDC9 UBC UBE3B UFSP1 UGP2 UQCC1 UQCC6 USP30 USP39 USPL1 UTP3 VARS2 VIPAS39 VPS13B VPS25 VPS26C VPS45 VPS51 VPS52 VWA8 WDR11
WDR31 WDR36 WDR83 WDR83OS YAP1 YBEY YIPF2 YJU2 ZBTB11 ZBTB45 ZC3HC1 ZCCHC7 ZKSCAN4 ZMPSTE24 ZNF165 ZNF195 ZNF205 ZNF302 ZNF35 ZNF391 ZNF408 ZNF410 ZNF414 ZNF443 ZNF461
ZNF490 ZNF561 ZNF562 ZNF569 ZNF570 ZNF579 ZNF580 ZNF581 ZNF596 ZNF646 ZNF668 ZNF677 ZNF791 ZSCAN9
